natural killer cell activation involved in immune response (GO:0002323)
Homo sapiens, miEAA, GO Annotations indirect mature

microRNAs (48):
hsa-let-7b-5p hsa-miR-122-5p hsa-miR-125a-3p hsa-miR-125a-5p hsa-miR-125b-5p hsa-miR-1306-5p hsa-miR-145-5p hsa-miR-1539 hsa-miR-191-3p hsa-miR-216b-3p hsa-miR-26a-5p hsa-miR-30a-5p hsa-miR-30b-5p hsa-miR-30c-5p hsa-miR-30d-5p hsa-miR-30e-5p hsa-miR-335-5p hsa-miR-34a-5p hsa-miR-3606-3p hsa-miR-3667-3p hsa-miR-382-3p hsa-miR-3919 hsa-miR-3934-5p hsa-miR-4282 hsa-miR-4319
hsa-miR-4635 hsa-miR-4698 hsa-miR-4756-3p hsa-miR-4772-3p hsa-miR-4786-5p hsa-miR-503-3p hsa-miR-513a-3p hsa-miR-513c-3p hsa-miR-548c-3p hsa-miR-5585-3p hsa-miR-5702 hsa-miR-603 hsa-miR-607 hsa-miR-6080 hsa-miR-6502-3p hsa-miR-6505-5p hsa-miR-6512-5p hsa-miR-6734-3p hsa-miR-6868-3p hsa-miR-7-5p hsa-miR-764 hsa-miR-8063 hsa-miR-937-5p
